Gene list: tcf7l1
Organism: Homo sapiens
Source: Harmonizome dataset GeneRIF Biological Term Annotations
Set type: biological term
Association: gene-biological term associations from literature-supported statements describing functions of genes
Measurement: association by literature curation
transcription factor 7-like 1 (T-cell specific, HMG-box). This gene encodes a member of the T cell factor/lymphoid enhancer factor family of transcription factors. These transcription factors are activated by beta catenin, mediate the Wnt signaling pathway and are antagonized by the transforming growth factor beta signaling pathway. The encoded protein contains a high mobility group-box DNA binding domain and participates in the regulation of cell cycle genes and cellular senescence. [provided by RefSeq, Nov 2010] (NCBI Entrez Gene Database, 83439)

Genes (8):
- BCAN (brevican)
- SIM1 (SIM bHLH transcription factor 1)
- KLF11 (KLF transcription factor 11)
- POU4F1 (POU class 4 homeobox 1)
- TCF7L1 (transcription factor 7 like 1)
- NXPH1 (neurexophilin 1)
- HOXD1 (homeobox D1)
- KCTD8 (potassium channel tetramerization domain containing 8)
